Organism: Homo sapiens
Source: ENCODE eCLIP, as collected in the RBP Gene Set Collection v1.0
Content: genes whose RNA carries reproducible eCLIP peaks of the protein in the named cell line

Bound RNAs (422):
AARS2, ABCC1, ABCC6, ACIN1, ACSM3, AEBP2, AFDN, AFG3L1P, AGAP1, AHSA2P, AIG1, AJUBA, AKAP1, AKR1C1, ALOX12P2, AMDHD2, ANKRD11, ANKZF1, ANP32B, ANP32E, AP1G2, APLP2, APOA5, APOB, ARID3A,
ARPC4-TTLL3, ASL, ASMER1, ASNS, ASPSCR1, ASXL1, ATAD2, ATF7IP2, ATG4B, ATL2, ATP11A, ATP9B, ATXN10, AXIN2, BAZ1B, BCAR1, BCAR3-AS1, BCL2L2, BCL2L2-PABPN1, BHMT2, BLCAP, BRD2, C1GALT1, C2orf72, CA5A,
CABIN1, CABLES1, CAP2P1, CASTOR3P, CCDC142, CCDC144NL-AS1, CCDC183, CCDC57, CCNT2, CCT8P1, CDK12, CDK5RAP3, CENPB, CEP170B, CEP43, CHD6, CHN2, CHPT1, CHRD, CHTF18, CHTOP, CIRBP, CLTC, CLUHP3, CMIP,
CMTM8, CNKSR3, COA1, COL18A1, COL27A1, COL9A3, COPB1, CPE, CREBZF, CROCCP2, CSNK1D, CTBP1, CTNNB1, DAP, DAPK1, DDB2, DDX17, DDX42, DDX55, DECR2, DHRS2, DHRS3, DHRSX, DHX16, DIDO1,
DIP2B, DLGAP1-AS1, DLGAP1-AS2, DNAJC5, DOK6, DSP, DUXAP10, DUXAP9, EEF1D, EFHC1, EGLN3, EHBP1, EHMT2, EID3, EIF2B4, EIPR1, ELL, ENC1, ENPP1, ENTPD6, ERBB3, ERCC2, ERICH1, ERRFI1, ERV3-1,
ESPN, ESRP2, ETFA, EVA1A-AS, FAAP20, FAM171A1, FAM193B, FARSA, FASTK, FBXL6, FBXO17, FGL1, FKBP10, FMNL2, FMO5, FNBP4, FNDC3B, FOXK2, FOXN3, FOXP4, FOXRED1, FRAS1, FTCD, FZD5, GABPB1-AS1,
GCFC2, GCNT2, GLYCTK, GMCL1, GMDS, GMDS-DT, GOLGA3, GOSR1, GOSR2, GPC3, GPI, GRAMD1A, GREB1, GRTP1, GSDMD, GUSBP11, HCG18, HERC4, HEXIM1, HIC2, HIF1A, HLF, HM13, HMGA2, HNF1A-AS1,
HNF4A, HNMT, HNRNPA2B1, HNRNPC, HNRNPDL, IFFO1, IGF1R, IGF2BP2, IGF2BP3, IKBKG, ING5, INPPL1, IP6K2, ITPR2, JMJD7, JMJD7-PLA2G4B, KAT2A, KCNQ1OT1, KCTD13, KHNYN, KLHDC4, KMT2E-AS1, KRT18P15, KRT18P31, LAMA5,
LENG8, LINC00511, LINC02008, LINC03009, LONP2, LRRFIP1, LYPLAL1, MAD1L1, MAEA, MAFG, MAGI1, MALAT1, MAP4K3, MAT2A, MCL1, MCM3, MCTS2, MED16, MEGF6, METTL17, MGAT4B, MIA2, MIR4435-2HG, MIR941-1, MLXIPL,
MOSMO, MPHOSPH10, MRPS25, MSI2, MTCL2, MTG1, MTSS2, MUC20-OT1, MVK, MYO18A, MYO19, NANOGP4, NANS, NASP, NDEL1, NDUFA10, NECAB3, NEDD4L, NEK6, NFE2L2, NHSL1, NINL, NIPBL, NKD1, NME4,
NOP56, NPAS2, NPEPL1, NRIP1, NUDCP1, NUMA1, NUP210, NUP85, OAF, OGA, OSTM1, PACS2, PACSIN2, PAH, PANK2, PAQR8, PCED1A, PCF11, PCGF3-AS1, PCSK6, PDE4D, PDXK, PECR, PEG3, PELP1,
PHAF1, PHYKPL, PIGZ, PIM3, PLXNB1, PNN, POLR1A, POLR3E, PPP1R10, PPP6R2, PRKAR1A, PRKAR1B, PROC, PRODH2, PRR5, PRR5-ARHGAP8, PSMA6, PSME4, PTK2, PTMA, PTP4A1, PTPN12, PTPRN2, PVT1, PWWP3A,
QRICH2, RAB11FIP3, RAB17, RABL6, RBBP6, RBM12B, RBM14, RBM14-RBM4, RBM25, RBM3, RBM33, RBM39, RBPMS, RCC1, RERE, RFX5, RGN, RNF146, RNF31, RNF43, RPL31, RPS18, RPS20P33, RPS6KA3, RPTOR,
RRBP1, RTEL1, RTEL1-TNFRSF6B, RUVBL2, RXRB, SAT2, SEPTIN8, SEPTIN9, SET, SETP21, SFI1, SFSWAP, SH3D19, SIRAL2, SKI, SKIC2, SLC22A23, SLC26A6, SLC2A4RG, SLC2A9, SLC38A2, SLC7A5, SLC9D1, SLCO4A1, SMG1P1,
SNAPC3, SNHG14, SNHG3, SNTB1, SNX6, SOX12, SOX5, SPATA20, SPATS2L, SPG7, SPHK1, SPRY1, SPTSSA, SREBF1, SRRM2, SRSF4, SRSF5, STC2, STX16-NPEPL1, SUGP2, TACC1, TAF15, TAF1C, TAOK2, TASOR,
TBC1D8, TCF25, TCIRG1, TFPI, TGFBR2, TGIF1, TLE3, TMEM101, TMEM181, TNRC6A, TOP2A, TOX3, TRAF4, TRAPPC12, TRMT11, TSNARE1, TTC3, TTC31, TTC38, TTLL3, TWNK, TXNRD1, TYRO3P, UBE2G2, UBE2I,
UBE2Z, UBN1, UCKL1, UQCRC2, UTP3, VPS54, VWCE, WDR27, ZBED1, ZBED6, ZC3H11A, ZCCHC14, ZFC3H1, ZFPM1, ZGPAT, ZHX2, ZIM2, ZNF117, ZNF217, ZNF254, ZNRF3, ZXDC

RNA-binding protein and cell line: SRSF9 HepG2
